Structure: neuroblast NB5-6
Species: Drosophila melanogaster
Database: Alliance of Genome Resources curated wild-type expression
Description: Neuroblast that delaminates during S1 and generates subperineural glia, cell body glia and interneurons during the embryonic stage (Schmid et al., 1999). Its first division produces a glioblast and a neuroblast that does not produce any glia (Bernardoni et al., 1999). In the embryo, one of these cells can be found in each hemisegment from S1-A10 (Birkholz et al., 2013; Urbach et al., 2016). It dies in abdominal and thoracic segments by apoptosis during late embryogenesis (Baumgardt et al., 2009; Lacin and Truman, 2016), but survives to produce a secondary lineage in the labial neuromere (Lacin and Truman, 2016).
Identifier: FBbt:00001377
Synonyms: lineage NB5-6 neuroblast; neuroblast NB5-6
Parent terms: is a stage 1 neuroblast; is a segmentally-repeated neuroblast; is a type I neuroglioblast
Child terms with annotated genes: thoracic neuroblast NB5-6 (13); abdominal neuroblast NB5-6 (10)

Genes expressed here (10):
- eya (eyes absent): (larval stage, immunohistochemistry) PMID:26975248; (embryonic stage, immunohistochemistry) PMID:26975248
- cas (castor): (embryonic stage, RNA in situ) PMID:1339340; (embryonic stage 11, in situ reporter) PMID:1339340
- svp (seven up): (embryonic stage 10, in situ reporter) PMID:1295739; (embryonic stage 11, in situ reporter) PMID:1295739
- lbe (ladybird early): (embryonic stage, in situ reporter) PMID:26975248
- D (Dichaete): (embryonic stage 11, immunohistochemistry) PMID:11874912
- wg (wingless): (embryonic stage 11, immunohistochemistry) PMID:1295739; (embryonic stage 9, immunohistochemistry) PMID:1295739; 3 more
- jumu (jumeau): (embryonic stage 10, immunohistochemistry) PMID:10887088; (embryonic stage 9, immunohistochemistry) PMID:10887088
- toy (twin of eyeless): (embryonic stage, immunohistochemistry) PMID:26975248
- stg (string): (embryonic stage 9, in situ reporter) PMID:10101114
- klu (klumpfuss): (embryonic stage 11, immunohistochemistry) PMID:9192868; (embryonic stage 10, immunohistochemistry) PMID:9192868

Further genes annotated to more specific terms (12):
abd-A, Abd-B, Antp, dpn, exd, grh, hb, hth, kn, Kr, nub, Ubx
